Abnormal circulating glycine concentration
Homo sapiens, Human Phenotype Ontology gene annotations

Any deviation from the normal concentration of glycine in the blood circulation.

Identifier: HP:0010895
Parent terms: is a Abnormal circulating serine family amino acid concentration
Child terms with annotated genes: Hyperglycinemia (30); Hypoglycinemia (2)

Genes with this phenotype in their diseases (1):
- PNPO (pyridoxamine 5'-phosphate oxidase): Pyridoxamine-5-phosphate deficiency-developmental and epileptic encephalopathy (ORPHA:79096, occasional)

Further genes annotated to more specific terms (31):
- GLYCTK (glycerate kinase)
- IBA57 (iron-sulfur cluster assembly factor IBA57)
- SLC6A18 (solute carrier family 6 member 18)
- ISCA2 (iron-sulfur cluster assembly 2)
- SUCLG1 (succinate-CoA ligase GDP/ADP-forming subunit alpha)
- GLRX5 (glutaredoxin 5)
- NFU1 (NFU1 iron-sulfur cluster scaffold)
- GCSH (glycine cleavage system protein H)
- SLC6A20 (solute carrier family 6 member 20)
- ATP5F1A (ATP synthase F1 subunit alpha)
- SLC6A19 (solute carrier family 6 member 19)
- IRF6 (interferon regulatory factor 6)
- NFS1 (NFS1 cysteine desulfurase)
- LIPT2 (lipoyl(octanoyl) transferase 2)
- SLC6A9 (solute carrier family 6 member 9)
- PET117 (PET117 cytochrome c oxidase chaperone)
- MMAA (metabolism of cobalamin associated A)
- ALDH4A1 (aldehyde dehydrogenase 4 family member A1)
- SLC30A10 (solute carrier family 30 member 10)
- BOLA3 (bolA family member 3)
- PCCA (propionyl-CoA carboxylase subunit alpha)
- MMUT (methylmalonyl-CoA mutase)
- PSAT1 (phosphoserine aminotransferase 1)
- PCCB (propionyl-CoA carboxylase subunit beta)
- GLDC (glycine decarboxylase)
- SLC7A7 (solute carrier family 7 member 7)
- MMAB (metabolism of cobalamin associated B)
- COX8A (cytochrome c oxidase subunit 8A)
- PHGDH (phosphoglycerate dehydrogenase)
- SLC36A2 (solute carrier family 36 member 2)
- AMT (aminomethyltransferase)
